Organism: Rattus norvegicus
Source: Gene Ontology annotations
Aspect: biological process
Evidence codes: IBA biological aspect of ancestor; IEA electronic annotation; ISO sequence orthology

Genes annotated directly (5):
- Aarsd1 (alanyl-tRNA synthetase domain containing 1): acts upstream of or within, ISO | involved in, IBA
- Dnajc2 (DnaJ heat shock protein family (Hsp40) member C2): involved in, IEA
- Gatc (glutamyl-tRNA amidotransferase subunit C): involved in, IEA
- Rps5 (ribosomal protein S5): involved in, ISO
- Yrdc (yrdC N(6)-threonylcarbamoyltransferase domain containing): involved in, IBA

Further genes annotated to more specific terms (13):
Aars1 Aars2 Cdk5rap1 Dtd1 Dtd2 Iars1 Iars2 Lars1 Lars2 Prorsd1 Tars2 Vars1 Vars2

GO term: regulation of translational fidelity
Any process that modulates the ability of the translational apparatus to interpret the genetic code.
Identifier: GO:0006450
Synonyms: regulation of translational accuracy
Parent terms: is a regulation of biological quality
Child terms with annotated genes: positive regulation of translational fidelity (1); aminoacyl-tRNA metabolism involved in translational fidelity (13); regulation of cytoplasmic translational fidelity (1)
